# positive regulation of protein refolding

Organism: Sus scrofa
Source: Gene Ontology annotations
Aspect: biological process
Evidence codes: IEA electronic annotation

Any process that activates or increases the frequency, rate or extent of protein refolding.

Genes annotated directly (1):
- NAA10 (N-alpha-acetyltransferase 10, NatA catalytic subunit): involved in, IEA

Identifier: GO:1904592
Synonyms: up regulation of protein refolding; up-regulation of protein refolding; upregulation of protein refolding
Parent terms: is a regulation of protein refolding; is a positive regulation of protein folding
Regulates: positively regulates protein refolding
